Phenotype: Oocyte maturation arrest
Species: Homo sapiens
Database: Human Phenotype Ontology gene annotations
Description: Oocyte maturation arrest (OMA) can manifest as failed in vitro fetilization/intracytoplasmic sperm injection (IVF/ICSI) attempts using affected oocytes.
Identifier: HP:0034914
Parent terms: is a Abnormal female meiosis
Child terms with annotated genes: Metaphase I oocyte maturation arrest (17)

Genes with this phenotype in their diseases (2):
- CDC20 (cell division cycle 20): oocyte maturation defect 14 (OMIM:620276, 5/5)
- PABPC1L (poly(A) binding protein cytoplasmic 1 like): oocyte/zygote/embryo maturation arrest 22 (OMIM:621093, 5/5)

Further genes annotated to more specific terms (15):
- CHEK1 (checkpoint kinase 1)
- FBXO43 (F-box protein 43)
- KPNA7 (karyopherin subunit alpha 7)
- MOS (MOS proto-oncogene, serine/threonine kinase)
- NLRP2 (NLR family pyrin domain containing 2)
- NLRP5 (NLR family pyrin domain containing 5)
- NLRP7 (NLR family pyrin domain containing 7)
- PADI6 (peptidyl arginine deiminase 6)
- PANX1 (pannexin 1)
- PATL2 (PAT1 homolog 2)
- TLE6 (TLE family member 6, subcortical maternal complex member)
- TRIP13 (thyroid hormone receptor interactor 13)
- TUBB8 (tubulin beta 8 class VIII)
- WEE2 (WEE2 oocyte meiosis inhibiting kinase)
- ZFP36L2 (ZFP36 like 2 zinc finger CCCH-type)
